# ZBTB10 (zinc finger and BTB domain containing 10)

Organism: Homo sapiens
Source: ChEA3 tissue library, breast
Content: genes co-expressed with the factor in samples of this tissue

Co-expressed genes (300):
NBN, SP3, OSGIN2, ZNF12, SCAF8, ZNF217, SIX4, ZNF572, RBM12B, SPOPL, DDX6, MATR3, ZC2HC1A, TOP2B, ATAD2B, MED13, TPD52, ZNF627, CHD6, MAP3K2, EPB41L5, ARHGAP12, ZNF24, MIER3, ZNF704,
PDIK1L, CPNE3, ARFGEF2, FAM91A1, OTUD6B, ATP9A, RAB22A, CCDC117, ZBTB33, RALGAPA1, ZNF322, FNIP1, PPP1R15B, TLK2, FAM199X, ZBTB41, DCDC2, SP1, KLHL11, ZNF138, RNF139, HAPSTR1, VCPIP1, ZMYND11, RBAK,
ARID2, HECTD1, DYRK2, GAPVD1, STRBP, PEX2, BRWD1, HACD3, PPM1A, CAND1, DHX40, FAM171B, ATG2B, MGA, ZNF148, ANKIB1, WASL, ZNF680, DCP2, ZNF510, PPP4R3A, ZMYM2, PEX1, CRNKL1, MAP4K3,
VIRMA, ERCC6L2, EIF4B, RLIM, BCLAF1, DICER1, XPO1, PPP4R2, TOGARAM1, DPY19L4, DERL1, TMEM65, ATAD2, ZNF254, MIB1, AGGF1, TAF2, ZFP62, GPBP1, SNX4, RANBP2, INTS2, ZNF75D, SYDE2, CBLL1,
CDKN1B, ALMS1, RMDN1, TRPM7, ZNF252P, HOOK1, APPBP2, STAM2, HLTF, PLEKHF2, PDS5B, SIRT1, CSTF1, NUFIP2, PPM1B, KLHL28, CTDSPL2, ACAP2, WWP1, CCDC121, KLHDC10, RBM27, UBR5, DMXL2, ZFP1,
ZNF654, RP11-382A20.3, CEP350, PLCB1, PGGT1B, FHIP2A, CCNT1, ZNF845, NCOA3, TXNDC16, AP1AR, EXOC6, ZNF443, PPP6R3, KMT5B, HELZ, KLHDC2, USP37, JMY, PRKAR1A, CLTC, PHF3, SLC38A1, AFTPH, SOCS4,
ASB7, BIRC6, ZBTB21, DMXL1, FEM1B, ZNF484, TMED8, TGFBR1, XIAP, CDYL2, USP3, PHACTR2, OCLN, DYRK1A, RPL7, WAPL, GNA13, PRELID3B, CCSER1, UBR3, CDK13, PTBP3, ANKRD18EP, MTMR4, SIKE1,
MKLN1, SYTL2, PARD6B, ARL5B, FANCM, USP32, ZBTB1, SLC25A36, ZBTB6, MAL2, VMA21, ACBD5, TRIQK, LMBR1, OXR1, ARPP19, SPICE1, ZNF564, USP38, PANK3, UBE4A, RNF169, ZNF184, SETX, STYX,
MAP3K1, SYNJ2BP, ADNP, SENP6, NRIP1, TFAP2C, ZNF398, ZBED6, PPP1R2, PDS5A, SF3B1, IREB2, RIF1, FUBP1, WDR20, SLC7A2, RPS6KB1, GABPB1, CREB1, ZNF507, SPIN1, BAGE2, SNX14, C17orf58, NRCAM,
CHD1, FAM185A, ZFX, ZNF451, HIPK1, EPS15, ATP6V1C1, ZNF84, SMIM14, ZNF14, TRIM37, MREG, SLC9A2, ZC3H11A, SPAST, GPD1L, ZDHHC20, EPC2, CCNT2, PCMTD2, NEBL, GTF2I, PSPC1, MGAT4A, ATP8B1,
GTF2IP4, ZNF286A, SIN3A, TAOK1, ZNF260, GZF1, TERF1, NRAS, CSDE1, PTPN4, DENND4C, ZNF460, ZHX1, TBK1, ZBTB26, DIDO1, RLF, RP11-26J3.4, TMEM209, TBC1D5, TCEA1, HNRNPLL, PPM1D, SMARCA5, TYW2,
ADAMTS19, TAF9B, NTAQ1, MYEF2, CALM1, INTS8, ZNF518A, RABGAP1, CMTR2, COIL, SNX13, HMGN1, MARCHF7, PAWR, BAG5, ANKRD46, PWWP2A, LIN54, SACK1B, RP5-1049G16.4, DLG3, THUMPD3, MBTD1, VAPB, AZIN1
